Autoimmune neutropenia
Homo sapiens, DisGeNET, all sources

UMLS: C0340971
Class: Disease or Syndrome

Score below 0.1, mostly text-mined (8):
- CRP (C-reactive protein)
- CSF3R (colony stimulating factor 3 receptor)
- ELANE (elastase, neutrophil expressed)
- FCGR3A (Fc gamma receptor IIIa)
- FCGR3B (Fc gamma receptor IIIb)
- HLA-DQB1 (major histocompatibility complex, class II, DQ beta 1)
- HAX1 (HCLS1 associated protein X-1)
- ICOS (inducible T cell costimulator)
